spermatocyte division (GO:0048137)
Drosophila melanogaster, FlyEnrichr library GO Biological Process GeneRIF

Set type: genes linked to the term through PubMed papers that mention both

Genes (10):
how, polo, sau, dpp, wac, nesd, asun, orb2, CHES-1-like, lola
